GO term: double-stranded telomeric DNA binding
Species: Candidozyma auris
Database: Gene Ontology annotations
Description: Binding to double-stranded telomere-associated DNA.
Identifier: GO:0003691
Parent terms: is a double-stranded DNA binding; is a telomeric repeat DNA binding
Aspect: molecular function
Evidence codes: IEA electronic annotation

Genes annotated directly (1):
- B9J08_000862: enables, IEA
